Transcription factor: ZNF534 (zinc finger protein 534)
Species: Homo sapiens
Database: ChEA3 tissue library, pancreas
Content: genes co-expressed with the factor in samples of this tissue

Co-expressed genes (300):
RPL17P3, CTD-2036J7.1, CTC-338M12.13, RP11-51L5.2, RP11-59H7.1, RP11-30K9.1, RP11-690D19.1, RP11-244N20.7, RP11-365O16.5, RP11-67P15.1, RPL12P32, RP11-106M7.4, RP11-492M23.2, RP11-118F2.2, RP11-345K20.2, RPL5P25, RPS26P54, RPS3AP4, AC002310.17, GS1-309P15.4, APOF, RP11-203F10.6, RP11-360O19.5, RP1-228H13.1, RPL5P3,
UBE2Q2P16, RP3-406A7.3, RPL18P13, RP11-451M19.2, AC090602.2, RP11-267J23.1, RP11-401E9.3, RP11-429P3.2, H3-5, DYNLT4, RPL13AP6, RP11-587D21.1, RPS3P7, USP29, CTD-2323K18.2, CIBAR1P2, RP11-79P5.3, CTD-2290C23.2, RPL21P111, RP11-165H4.2, NPIPB8, RPL7P9, UNGP1, KRTAP9-6, AC073610.5,
HSPD1P6, IARS2P1, RP4-612B18.1, RPL7P44, CTD-2014B16.2, NACA2, RPL21P7, RP11-112J1.1, RP11-84O12.2, RP11-69M1.4, AC096649.1, RPEL1, RFESDP1, CIR1P3, RP1-144C9.2, CBX3P8, RP11-26H16.1, RPL12P6, RP11-363H12.1, RP11-609L23.2, RP4-575N6.2, RPL13P, RPL5P26, HSPE1P2, CCDC70,
OR10AE3P, RPL11P5, RP11-700P18.2, DUTP5, RP11-234N17.1, OR7E37P, RP11-295P9.2, RP11-1042B17.2, RPL34P1, CTD-2182N23.1, RP11-108B14.4, MED28P8, EIF4A1P3, RPL29P2, MS4A13, RPL17P40, CTD-2014N11.1, RP11-383G10.3, RPS26P47, RPS15AP17, OR4C1P, RP11-429A20.2, OR52N3P, RP11-366I13.3, AQP11,
RP11-730A19.7, RPL21P126, RPS15AP40, RP11-270L13.1, RP11-401F2.2, RPL17P49, CTD-2086L14.1, C1orf141, RP11-97O12.3, AP000797.2, RP11-132G19.3, RP11-809H16.3, CTD-2028E8.1, COX8C, RP11-613M5.2, RP11-333A23.2, RP11-254G11.1, RP11-195C7.2, ADAM3A, RP11-113K21.1, RPL21P50, AC007389.2, TMA16P2, RP11-175E9.2, HSPE1P1,
RPL13AP3, AP000889.2, RP11-158I9.1, AC019109.1, RP11-227H15.7, OR7E111P, MTND5P23, RP11-306I1.1, RP11-793K1.1, AC013267.1, LIPT2, RPL13P2, RP11-277B15.1, RP11-151H2.3, RP11-434J24.2, GRPEL2P2, RP11-439A17.5, EI24P1, RP11-244J10.1, AC105339.1, RP11-234B24.5, RPL30P11, AC136612.1, RP11-48B14.1, COX5AP2,
RPL23AP16, NACAP5, IGBP1P1, RP1-290I10.2, RP11-8J23.1, RPS2P52, RP11-566K19.8, SAR1AP3, RP11-592N21.1, RP11-536C10.1, SAMD7, NAP1L4P3, RP11-597K23.1, RPL13AP, RP11-195C7.3, OR5BT1P, RP11-51L5.1, RPL12P27, RPS11P6, RPL17P37, GTF3AP6, RP11-687F6.4, RPL21P104, OR7E43P, MRPS21P1,
RPL27AP, PNLIPP1, CTD-2410N18.1, RP1-140J1.4, RPL5P15, RPL21P132, RP11-112N19.2, FHP1, RP11-591L14.1, MRPS21P2, AC017079.4, RPLP1P13, RP5-1068B5.1, C2orf80, PPIAL4C, RP11-339B9.1, NACAP7, RPL21P116, RPL5P28, RPL13P6, RPS2P24, HMGB1P13, ELOCP31, RP11-71C5.2, RP1-140K8.2,
RP11-16L9.1, RPL17P45, CTD-2651C21.3, WASHC2EP, RP11-1084A12.1, IL26, RP11-820K3.2, NXT1P1, NELL1, RP11-119H12.1, RP11-115M14.1, PPP1R2P10, RPL29P28, RP11-718B12.5, EIF4A1P13, RP11-504P24.5, CHRNE, GS1-388B5.4, RP5-1136G2.1, RP4-612B15.2, RBMX2P3, RP11-432I13.6, RP13-824C8.2, RBMY2FP, RPS7P2,
CTD-2515H24.1, HIGD1AP8, RP11-389O22.5, RP11-325P15.2, RP1-196A12.1, RPS15AP24, NDUFS5P3, RPS17P1, RP11-578F21.3, IL17C, HMGB1P42, AC025750.5, RPL3P8, RP11-983G14.3, RP11-325E5.4, RPL21P2, MTATP6P13, FRMD8P1, RPL21P8, NMNAT1P1, RPL21P23, SAA3P, AC104634.3, RPL5P22, NDUFS5P2,
CKAP2P1, HMGN2P40, TUBB4BP3, RP11-680L20.1, SCGB1D2, TOMM20L, RP4-612C19.1, AP002381.2, VDAC1P4, RP11-347H15.5, PPP1R1AP1, COX4I1P1, RPL34P23, RPS26P56, AC068044.1, RPS24P16, RPSAP27, ARL6IP1P2, ELOCP3, RPS27P25, SERBP1P4, YPEL5P2, RP11-570G20.1, RP11-627K11.1, KRT18P59,
RP11-415I12.1, RP11-402L1.12, NRL, RP11-466F5.3, FIMP1, SCT, OR51A3P, RP11-90E9.1, AC133551.1, RP11-266L9.4, SPTLC1P4, RP11-5O23.1, RP5-1050K3.3, C2orf69P1, RP5-1065J22.4, RSU1P2, RP11-83J16.1, ATOH7, LEP, OR7E106P, RP11-81A1.3, CD300LD, RPL21P112, RPL29P25, AC007551.2
